Organism: Drosophila melanogaster
Source: Gene Ontology annotations
Aspect: biological process
Evidence codes: IDA direct assay; IMP mutant phenotype

Genes annotated directly (2):
- bnl (branchless): involved in, IDA PMID:10367889
- hh (hedgehog): involved in, IMP PMID:10367889

GO term: cytoneme assembly
Formation of a cytoneme, a long, thin and polarized actin-based cytoplasmic extension that projects from a cell.
Identifier: GO:0035231
Parent terms: is a cellular component assembly involved in morphogenesis; is a plasma membrane bounded cell projection assembly; part of cytoneme morphogenesis
